Set: Influenza B virus (B/Memphis/12/97) NA protein
Species: Homo sapiens
Database: Enrichr library Virus-Host PPI P-HIPSTer 2020
Set type: human proteins that interact, or are predicted to interact, with a virus or viral protein
Resource: http://phipster.org/

Genes (15):
YWHAQ, VCAM1, AP2A1, RBL1, CD8A, YWHAE, YWHAB, FN1, ESR1, YWHAH, YWHAG, GRB2, SRC, YWHAZ, ITGA4
